Slamf8
Mus musculus, miEAA, miRTarBase mature

microRNAs (3):
mmu-miR-345-3p mmu-miR-3473c mmu-miR-669d-5p
